Organism: Homo sapiens
Source: Harmonizome dataset GeneRIF Biological Term Annotations
Set type: biological term
Association: gene-biological term associations from literature-supported statements describing functions of genes
Measurement: association by literature curation

Genes (29):
- ARIH2 (ariadne RBR E3 ubiquitin protein ligase 2)
- BDNF (brain derived neurotrophic factor)
- BIRC5 (baculoviral IAP repeat containing 5)
- CASP3 (caspase 3)
- CDX2 (caudal type homeobox 2)
- CSNK2A1 (casein kinase 2 alpha 1)
- DLL1 (delta like canonical Notch ligand 1)
- DMBT1 (deleted in malignant brain tumors 1)
- DPY30 (dpy-30 histone methyltransferase complex regulatory subunit)
- EXO1 (exonuclease 1)
- HBB (hemoglobin subunit beta)
- HSPA4 (heat shock protein family A (Hsp70) member 4)
- MAPK1 (mitogen-activated protein kinase 1)
- MAPK3 (mitogen-activated protein kinase 3)
- MIR34A (microRNA 34a)
- NCOR2 (nuclear receptor corepressor 2)
- NOTCH1 (notch receptor 1)
- NPPA (natriuretic peptide A)
- NPPC (natriuretic peptide C)
- PAK1 (p21 (RAC1) activated kinase 1)
- PCNA (proliferating cell nuclear antigen)
- RBPJ (recombination signal binding protein for immunoglobulin kappa J region)
- SIAH1 (siah E3 ubiquitin protein ligase 1)
- SIAH2 (siah E3 ubiquitin protein ligase 2)
- SP1 (Sp1 transcription factor)
- SPEN (spen family transcriptional repressor)
- TP53INP1 (tumor protein p53 inducible nuclear protein 1)
- TSPO (translocator protein)
- XIAP (X-linked inhibitor of apoptosis)

Set: sharp
